pretarsus
Drosophila melanogaster, FlyBase phenotype annotations (phenotypic class, or the anatomical structure affected)

The most distal segment of the adult leg. This segment is highly derived and bears the claws.

Identifier: FBbt:00004653
Synonyms: claw organ
Parent terms: is a segment of leg
Child terms with annotated genes: pulvillus (4); empodium (1); unguis (23); prothoracic pretarsus (1); mesothoracic pretarsus (1); metathoracic pretarsus (1)

Genes whose perturbation gives this phenotype (17):
- al (aristaless): al<ex> (somatic clone) PMID:9778507
- ats (abnormal tarsi): ats<1>
- B-H1 (BarH1): B-H1<pdf> PMID:10648235
- B-H2 (BarH2): B-H2<55> PMID:10648235
- Bar (Bar): Bar<M2> PMID:10648235; Bar<M2> PMID:15175252
- bowl (brother of odd with entrails limited): bowl<2> (somatic clone) PMID:14573519
- C15 (C15): C15<3> PMID:15680373; C15<2> PMID:15680373
- caps (capricious): caps<C28fs> (somatic clone) PMID:17655839
- Chi (Chip): Chi<e5.5> (somatic clone) PMID:15175252
- fng (fringe): fng<13> (somatic clone) PMID:10357895
- hth (homothorax): hth<Meis1-P2> (ectopic, somatic clone) PMID:11520984
- klu (klumpfuss): klu<212lR51C> PMID:9272953; klu<G410> PMID:9272953
- Med (Medea): Med<15> PMID:9502722; Med<11> PMID:9502722
- odd (odd skipped): odd<5> (somatic clone) PMID:14573519
- pod-foot (pod foot): pod-foot<1> PMID:10648235
- tgo (tango): tgo<1> (somatic clone) PMID:10433921
- trn (tartan): trn<28.4> (somatic clone) PMID:17655839

Further genes annotated to more specific terms (20):
mxc, sona, Gug, trh, Abd-B, por, sbb, Lim1, lz, y, dpp, sd, pb, sv, Su(H), csw, hh, ss, pho, Su(z)2
